Organism: Mus musculus
Source: Gene Ontology annotations
Aspect: biological process
Further genes annotated only to more specific terms: 706
Evidence codes: IBA biological aspect of ancestor; IDA direct assay; IEA electronic annotation; IGI genetic interaction; IMP mutant phenotype; ISO sequence orthology; ISS sequence or structural similarity; NAS non-traceable author statement; TAS traceable author statement

Genes annotated directly (50):
- Kif3a (kinesin family member 3A): involved in, ISO
- Lin7b (lin-7 homolog B, crumbs cell polarity complex component): involved in, NAS PMID:15863617
- Ramp1 (receptor (calcitonin) activity modifying protein 1): involved in, IBA; ISO
- Psen2 (presenilin 2): acts upstream of or within, IGI with Psen1 PMID:11943765
- Col1a1 (collagen, type I, alpha 1): acts upstream of or within, IMP PMID:8906420
- Arf5 (ARF GTPase 5): acts upstream of or within, TAS PMID:8947846
- Ift46: acts upstream of or within, ISO PMID:17312020
- Rab4a (RAB4A, member RAS oncogene family): acts upstream of or within, IDA PMID:11172003
- Snx7 (sorting nexin 7): involved in, ISS; IBA; ISO
- Kcnq3 (potassium voltage-gated channel, subfamily Q, member 3): acts upstream of or within, IMP PMID:20885443
- Rufy1 (RUN and FYVE domain containing 1): acts upstream of or within, IDA PMID:11172003 | involved in, IBA
- Vhl (von Hippel-Lindau tumor suppressor): acts upstream of or within, IDA PMID:16129783
- Mlc1 (megalencephalic leukoencephalopathy with subcortical cysts 1 homolog (human)): involved in, ISO; IEA
- Arf2 (ARF GTPase 2): acts upstream of or within, TAS PMID:8947846 | involved in, IEA
- Arrdc4 (arrestin domain containing 4): involved in, IMP PMID:27462458
- Frmpd1 (FERM and PDZ domain containing 1): acts upstream of or within, IMP (occurs in rod bipolar cell) PMID:36180221; IMP PMID:36787362
- Lin7c (lin-7 homolog C, crumbs cell polarity complex component): involved in, NAS PMID:15863617
- Dennd10 (DENN domain containing 10): involved in, ISS; IBA; IEA
- Agrn (agrin): acts upstream of or within, IDA PMID:24753587
- Elmod3 (ELMO/CED-12 domain containing 3): acts upstream of or within, IMP PMID:34818063
- Ppt1 (palmitoyl-protein thioesterase 1): involved in, ISS; ISO
- Dag1 (dystroglycan 1): acts upstream of or within, IDA PMID:24753587
- Rcn3 (reticulocalbin 3, EF-hand calcium binding domain): involved in, IMP PMID:26252542; IEA
- Apba1 (amyloid beta precursor protein binding family A member 1): involved in, NAS PMID:15863617
- Scamp2 (secretory carrier membrane protein 2): involved in, IEA; ISS; ISO
- Cep290 (centrosomal protein 290): involved in, IMP PMID:16632484
- Arl6ip5 (ADP-ribosylation factor-like 6 interacting protein 5): acts upstream of or within, ISO PMID:18167356
- Scamp1 (secretory carrier membrane protein 1): involved in, IEA; ISS; ISO
- Ramp3 (receptor (calcitonin) activity modifying protein 3): involved in, IBA; IEA; ISO
- Arf6 (ARF GTPase 6): acts upstream of or within, TAS PMID:8947846
- Arf3 (ARF GTPase 3): acts upstream of or within, TAS PMID:8947846 | involved in, IEA
- Cav1 (caveolin 1, caveolae protein): acts upstream of or within, IMP (has input Slc1a1) PMID:17715130
- Lin7a (lin-7 homolog A, crumbs cell polarity complex component): involved in, NAS PMID:15863617
- Lrp2 (low density lipoprotein receptor-related protein 2): involved in, IDA (occurs in choroid plexus epithelial cell; has input Lep) PMID:17324488; IEA; ISO
- Elmod1 (ELMO/CED-12 domain containing 1): acts upstream of or within, IMP PMID:34818063
- Ramp2 (receptor (calcitonin) activity modifying protein 2): involved in, ISS; IBA; ISO
- Snx18 (sorting nexin 18): involved in, IEA; ISS; ISO
- Kcnq2 (potassium voltage-gated channel, subfamily Q, member 2): acts upstream of or within, IMP PMID:20885443
- Mia3 (MIA SH3 domain ER export factor 3): involved in, ISS; ISO
- Vamp2 (vesicle-associated membrane protein 2): involved in, ISO
- Arf1 (ARF GTPase 1): acts upstream of or within, TAS PMID:8947846 | involved in, IEA
- Snx30 (sorting nexin family member 30): involved in, ISS; IBA; IEA; ISO
- Cd2ap (CD2-associated protein): acts upstream of or within, IMP PMID:26546360
- Snx4 (sorting nexin 4): involved in, IEA; ISS; IBA; ISO
- H2-DMa (histocompatibility 2, class II, locus DMa): acts upstream of or within, IDA PMID:8890155
- Psen1 (presenilin 1): acts upstream of or within, IGI with Psen2 PMID:11943765
- Cask (calcium/calmodulin dependent serine protein kinase): involved in, NAS PMID:15863617
- Rtn2 (reticulon 2 (Z-band associated protein)): acts upstream of or within, ISO PMID:18096700
- Mon1a (MON1 homolog A, secretory traffciking associated): acts upstream of or within, IMP (occurs in macrophage) PMID:17632513
- Fras1 (Fraser extracellular matrix complex subunit 1): acts upstream of or within, IMP PMID:17596926

Genes annotated directly: involved in, IEA (45):
Gdi2 Cubn Myo5c Gnptab Ap2b1 Ap1s1 Sec62 Tsg101 Arl8a Arl8b Ap3d1 Ap3s2 Scamp3 Rrbp1 Snx9 Duoxa2 Snx33 Ktn1 Ap1s3 Sel1l Ap4s1 Ap4e1 Ap4b1 Sec61g Myo5b
Ap3s1 Cog2 Duoxa1 Ap2s1 Uevld Ap2a1 Glp1r Sec61a1 Ap2a2 Snx21 Scamp5 Scamp4 Ist1 Snx20 Myo5a Ap1b1 Ap1s2 Sec61a2 Vps35 Gdi1

Genes annotated directly: involved in, ISS; IEA; ISO (6):
Arrdc1, Cd3g, Cmtm6, Hikeshi, Lman2l, Myh9

Genes annotated directly: involved in, IEA; ISO (4):
Rd3 Cenpf Vps33b Calcrl

Genes annotated directly: involved in, IBA (6):
- Chmp1a (charged multivesicular body protein 1A)
- Chmp1b (charged multivesicular body protein 1B)
- Chmp1b2 (charged multivesicular body protein 1B2)
- Chmp2a (charged multivesicular body protein 2A)
- Chmp2b (charged multivesicular body protein 2B)
- Chmp3 (charged multivesicular body protein 3)

Complexes and other annotated entities (3):
- LIN-10-LIN-2-LIN-7 complex, LIN7A variant: involved in, NAS PMID:15863617
- LIN-10-LIN-2-LIN-7 complex, LIN7B variant: involved in, NAS PMID:15863617
- LIN-10-LIN-2-LIN-7 complex, LIN7C variant: involved in, NAS PMID:15863617

GO term: protein transport
The directed movement of proteins into, out of or within a cell, or between cells, by means of some agent such as a transporter or pore.
Identifier: GO:0015031
Parent terms: is a transport; is a intracellular protein localization; is a establishment of protein localization
Child terms with annotated genes: intracellular protein transport (533); protein secretion (142); protein import (11); endocytic hemoglobin import into cell (2); symbiont intracellular protein transport in host (1); retrograde protein transport, ER to cytosol (19); transferrin transport (12); glycoprotein transport (3); opsin transport (2); lipoprotein transport (18); Golgi to plasma membrane protein transport (36); ubiquitin-dependent endocytosis (8); protein transport within extracellular region (1); protein transmembrane transport (73); microtubule-based protein transport (19); neurotransmitter receptor transport (31); cytosol to ERGIC protein transport (1)
